Organism: Rattus norvegicus
Source: Gene Ontology annotations
Aspect: biological process
Evidence codes: IBA biological aspect of ancestor; IEA electronic annotation; IEP expression pattern; IMP mutant phenotype; ISO sequence orthology; ISS sequence or structural similarity

Genes annotated directly (15):
- Alpl (alkaline phosphatase, biomineralization associated): involved in, ISS; IBA; IEA; ISO
- Aspn (asporin): involved in, IEA; ISO
- Alox15 (arachidonate 15-lipoxygenase): acts upstream of or within, ISO | involved in, ISS
- Ptgs2 (prostaglandin-endoperoxide synthase 2): acts upstream of or within, IMP PMID:18519738
- Gpnmb (glycoprotein nmb): involved in, IEP PMID:11746512
- Pth (parathyroid hormone): involved in, IEA; ISO
- Ror2 (receptor tyrosine kinase-like orphan receptor 2): involved in, IEP PMID:23337931
- Atf4 (activating transcription factor 4): involved in, ISS; IEA; ISO
- Fbxl15 (F-box and leucine-rich repeat protein 15): involved in, IMP PMID:21572392
- Ifitm5 (interferon induced transmembrane protein 5): acts upstream of or within, ISO | involved in, IBA; IEA; ISO
- Ibsp (integrin-binding sialoprotein): acts upstream of or within, ISO | involved in, IBA
- Asgr2 (asialoglycoprotein receptor 2): involved in, IEP PMID:19841953
- Spp1 (secreted phosphoprotein 1): involved in, IBA; ISO
- Sbds (Sbds, ribosome maturation factor): involved in, IEA; ISO
- Lgr4 (leucine-rich repeat-containing G protein-coupled receptor 4): involved in, ISS; IEA; ISO

Genes annotated directly: acts upstream of or within, ISO (34):
Arl15, Axin2, Bmp2, Col1a2, Col6a1, Comp, Creld2, Dlk1, Duox2, Eif2ak3, Ercc2, Fgfr2, Fgr, Fkrp, Fosl2, Gpc3, Herc1, Icmt, Klf10, Lox, Mtss1, Phex, Pkdcc, Pth1r, Ptn,
Rogdi, Rspo2, Sbno2, Slc24a3, Smpd3, Tcf7l2, Tmem38b, Wnt11, Zmpste24

Genes annotated directly: involved in, ISO (11):
Mmp13 Enpp1 Nfix Cer1 Prickle1 Pikfyve Phospho1 Ankh Cyp27b1 Cst5 Fgfr3

Shown not to apply (3):
- Gla (galactosidase, alpha): acts upstream of or within, ISO
- Pthlh (parathyroid hormone-like hormone): acts upstream of or within, ISO
- Minpp1 (multiple inositol-polyphosphate phosphatase 1): involved in, ISO

Further genes annotated to more specific terms (6):
Ift80 Ccdc154 Snx10 Lep Igf1 Ano6

GO term: bone mineralization
The deposition of hydroxyapatite, a form of calcium phosphate with the formula Ca10(PO4)6(OH)2, in bone tissue.
Identifier: GO:0030282
Parent terms: is a biomineral tissue development; is a animal gross anatomical part developmental process; part of ossification
Child terms with annotated genes: bone mineralization involved in bone maturation (8)
